Disease: Replication Error Phenotype
Species: Homo sapiens
Database: DisGeNET, all sources
UMLS: C1721098
Class: Cell or Molecular Dysfunction

Score 0.3 or more (15):
- ACVR2A (activin A receptor type 2A)
- BAX (BCL2 associated X, apoptosis regulator)
- BRAF (B-Raf proto-oncogene, serine/threonine kinase)
- MSH6 (mutS homolog 6)
- HDAC2 (histone deacetylase 2)
- MSH3 (mutS homolog 3)
- MTHFR (methylenetetrahydrofolate reductase)
- TARBP2 (TARBP2 subunit of RISC loading complex)
- TGFBR2 (transforming growth factor beta receptor 2)
- ARID1A (AT-rich interaction domain 1A)
- SETD2 (SET domain containing 2, histone lysine methyltransferase)
- XPO5 (exportin 5)
- MIR155 (microRNA 155)
- MIR21 (microRNA 21)
- MIR1273C (microRNA 1273c)
